# UBC

Organism: Homo sapiens
Source: Harmonizome dataset Hub Proteins Protein-Protein Interactions
Set type: hub protein
Association: protein-hub protein associations from aggregated protein-protein interaction data
Measurement: association by data aggregation

ubiquitin C. This gene represents a ubiquitin gene, ubiquitin C. The encoded protein is a polyubiquitin precursor. Conjugation of ubiquitin monomers or polymers can lead to various effects within a cell, depending on the residues to which ubiquitin is conjugated. Ubiquitination has been associated with protein degradation, DNA repair, cell cycle regulation, kinase modification, endocytosis, and regulation of other cell signaling pathways. [provided by RefSeq, Aug 2010] (NCBI Entrez Gene Database, 7316)

Genes (538):
ABI2 ABTB2 ADRB2 ADRM1 AGL AIFM1 AIMP2 AKAP8L AKT1 AMFR AP2A1 APC APOB APOE AQP2 AR ARHGEF9 ARIH2 ARRB1 ARRB2 ATF4 ATF5 ATP1B1 ATXN3 AXIN1
AXL BABAM2 BACH1 BAG1 BAX BCL10 BCL2 BCL2L11 BCL3 BIRC2 BIRC3 BMAL1 BRCA1 BRCA2 BRSK1 BRSK2 BSCL2 BSG BTG4 CALCOCO2 CASP9 CASR CBL CBLB CCAR1
CCDC50 CCNA2 CCNB1 CCND1 CCNE1 CD151 CD247 CD3D CD4 CD40LG CD81 CD86 CDC25A CDC25C CDC42 CDH1 CDK1 CDK11B CDKN1A CDKN1B CDT1 CEBPA CEBPG CEP41 CFLAR
CFTR CHFR CKM CNTN2 COP1 COPE CREBBP CRTC2 CSF1 CTNNB1 CUEDC2 CUL1 CUL4A CXCR4 CYBA DAPK1 DAPK3 DAXX DAZAP2 DDB1 DDB2 DDIT3 DDX39A DENR DIABLO
DIO2 DLG1 DLGAP4 DLGAP5 DLL1 DLST DNAJB2 DNM1L DNTT DOCK1 DUSP1 DVL3 E2F1 E2F4 EEF1A1 EEF2K EGFR EIF3A EIF4E ELF4 ENC1 EPM2A EPN1 EPN2 EPOR
EPS15 EPS15L1 ERBB2 ERBB3 ERBB4 ERN1 ESR1 ESR2 ETHE1 ETS1 ETV6 F2RL1 FADD FANCD2 FANCI FASLG FASN FBXW11 FGFR1 FGFR4 FIS1 FLT3 FOSL1 FOXO1 FOXO4
FSHR GABRB3 GAN GATA3 GCKR GCM1 GFI1 GGA1 GGA3 GHR GIPR GLP1R GMEB1 GPI GPR158 GPR37 GRB2 GRIN2B GRIP1 GUCY1A2 H2AC20 H2BC20P H2BC21 H3C15 H4C14
HCK HDAC1 HDAC3 HDAC5 HDAC6 HERC3 HGS HIBADH HIF1A HIF1AN HMGB1 HMGCR HMOX1 HNRNPD HNRNPK HSP90AA1 HSPA4 HSPA8 HTT HUS1 IFNAR1 IGF1R IKBKB IKBKE IKBKG
IL17RA IL1R1 IL2RB IL2RG IL6ST INSIG1 INSIG2 INSR IRAK1 IRAK4 IREB2 IRF1 IRF7 IRF8 IRS1 IRS2 ITCH ITGA5 JAK2 JDP2 JUN KAT2B KCNH5 KCNN4 KCTD5
KEAP1 KIF23 KIT KLF2 KLF4 KLF5 KLF6 KLHL12 KLHL41 KRT18 KRT8 LAPTM5 LAT LCK LIG1 LIMK1 LRIG1 LRP6 MAGEA11 MAOA MAOB MAP3K1 MAP3K3 MAP3K4 MAP3K5
MAP4K1 MAPK1 MAPKAPK3 MAPKAPK5 MAPT MARK1 MARK3 MARK4 MCF2 MCL1 MDC1 MDM2 MDM4 MED15 MEN1 MET MGMT MIB1 MLANA MLH1 MSH2 MSH6 MST1R MUSK MYB
MYC MYOD1 MYSM1 N4BP1 NCOA3 NCOR1 NDFIP2 NEDD4 NEDD4L NEDD8 NEDD9 NEIL2 NELFCD NF2 NFE2L2 NFE4 NFKB2 NFKBIA NHLRC1 NKD2 NLK NOS1 NOTCH1 NPC1 NPDC1
NPM1 NR1H3 NR3C1 NSFL1C NTRK1 NTRK2 NUAK1 NUAK2 OAZ1 OPRK1 OPTN ORC1 OTUD5 OTUD7B PAIP2 PAK2 PAX3 PAX7 PCNA PCNP PDCD4 PDGFRB PELI1 PELI2 PELI3
PGAM5 PHLPP1 PIAS3 PIK3R1 PIN1 PJA1 PJA2 PKD1 PLCG1 PLK1 PLK3 PML PMS1 PMS2 POLD3 POLD4 POLH POLI POLR2A PPARGC1A PRKCB PRKN PRLR PRPF8 PSEN2
PSMD4 PTAFR PTEN RABGEF1 RAC1 RAD18 RAD23A RAF1 RAG2 RANBP2 RARA RASGRF1 RASGRF2 RBBP8 RBCK1 RBL2 RBM27 RCAN1 RELA RELB RFC2 RGS20 RHO RHOA RIGI
RIOK3 RIPK1 RIPK2 RIPK3 RNF103 RNF11 RNF114 RNF125 RNF144B RNF180 RNF2 RNF4 RNF41 RNF43 RNF5 RPS2 RPS27A RPS3 RPS6KB1 RUNX1 RUNX3 S100A10 SALL2 SCN5A SCNN1A
SCNN1B SCNN1G SERPINA1 SFN SFPQ SGK1 SH3GL2 SH3KBP1 SIAH1 SIM2 SKI SKIL SKP2 SLC10A2 SLC6A3 SMAD1 SMAD2 SMAD3 SMAD4 SMAD6 SMAD7 SMN1 SMURF1 SMURF2 SNAI1
SNCA SNCAIP SNX3 SOCS1 SOD1 SOS1 SP1 SP4 SPRED1 SPRED2 SPRED3 SPRY2 SPTBN1 SQSTM1 SREBF1 SRR STAM STK11 STRA13 STUB1 SYK SYVN1 TAB2 TAB3 TAL1
TANK TARDBP TAX1BP1 TBK1 TCEA2 TCF4 TERF1 TERT TFAP2A TGFBR1 TGFBR2 THRA TNFAIP3 TNFRSF1A TNFRSF1B TNIP1 TNIP2 TNNC1 TOB1 TOLLIP TOP2A TP53 TP63 TP73 TRAF1
TRAF2 TRAF3 TRAF6 TRIB3 TRIM21 TRIM25 TRIM32 TRIM5 TRIOBP TRPA1 TRPV4 TSC1 TSC2 TSG101 TTC3 TTYH2 TTYH3 TUBG1 UBA1 UBA6 UBAP1 UBASH3A UBASH3B UBD UBE2A
UBE2D1 UBE2E1 UBE2E3 UBFD1 UBL7 UBQLN1 UBQLN4 UBXN1 UCHL1 UHRF2 UIMC1 UNG USP1 USP15 USP16 USP18 USP2 USP3 USP36 USP5 USP6 USP8 VCL VCP WRNIP1
WWP2 XIAP XPC XPO1 XRCC4 YWHAB YWHAG YWHAZ ZAP70 ZBTB16 ZFAND3 ZFAND6 ZIC2

Link: http://www.ncbi.nlm.nih.gov/gene/7316
